# floor plate formation (GO:0021508)

Organism: Homo sapiens
Source: miEAA, GO Annotations indirect mature

microRNAs (35):
- hsa-miR-1-3p
- hsa-miR-218-5p
- hsa-miR-223-5p
- hsa-miR-26b-5p
- hsa-miR-31-5p
- hsa-miR-3170
- hsa-miR-342-5p
- hsa-miR-3650
- hsa-miR-4260
- hsa-miR-4455
- hsa-miR-4464
- hsa-miR-450a-2-3p
- hsa-miR-4643
- hsa-miR-4651
- hsa-miR-466
- hsa-miR-4664-5p
- hsa-miR-4748
- hsa-miR-4789-3p
- hsa-miR-541-3p
- hsa-miR-5572
- hsa-miR-574-5p
- hsa-miR-608
- hsa-miR-654-5p
- hsa-miR-6737-5p
- hsa-miR-6740-5p
- hsa-miR-6747-5p
- hsa-miR-6769a-5p
- hsa-miR-6769b-5p
- hsa-miR-6793-3p
- hsa-miR-6812-5p
- hsa-miR-6819-5p
- hsa-miR-6855-5p
- hsa-miR-6867-5p
- hsa-miR-92a-2-5p
- hsa-miR-95-5p
